# CTC-507E2.2

Organism: Homo sapiens
Source: miEAA, NPInter mature

microRNAs (12):
- hsa-miR-320c
- hsa-miR-320b
- hsa-miR-877-3p
- hsa-miR-382-5p
- hsa-miR-4644
- hsa-miR-28-3p
- hsa-miR-4429
- hsa-miR-4306
- hsa-miR-708-3p
- hsa-miR-185-3p
- hsa-miR-3139
- hsa-miR-320d
